# RPL7A

Organism: Homo sapiens
Source: miEAA, NPInter precursor

microRNAs (2):
- hsa-mir-1303
- hsa-mir-320a
